Organism: Escherichia coli K-12 MG1655
Source: iModulonDB, dataset precise1k
Method: independent component analysis of an RNA expression compendium
Expression variance explained: 2.33%

Member genes:
- rpsT (b0023): 30S ribosomal subunit protein S20 [Translation, ribosomal structure and biogenesis]
- folK (b0142): 2-amino-4-hydroxy-6-hydroxymethyldihydropteridine diphosphokinase [Coenzyme transport and metabolism]
- pcnB (b0143): poly(A) polymerase I [Nucleotide transport and metabolism]
- mltD (b0211): membrane-bound lytic murein transglycosylase D [Cell wall/membrane/envelope biogenesis]
- gpt (b0238): xanthine-guanine phsophoribosyltransferase [Nucleotide transport and metabolism]
- queA (b0405): tRNA preQ1(34) S-adenosylmethionine ribosyltransferase-isomerase [Nucleotide transport and metabolism]
- thiI (b0423): tRNA uridine 4-sulfurtransferase [Nucleotide transport and metabolism]
- apt (b0469): adenine phosphoribosyltransferase [Nucleotide transport and metabolism]
- gsk (b0477): inosine/guanosine kinase [Nucleotide transport and metabolism]
- miaB (b0661): isopentenyl-adenosine A37 tRNA methylthiolase [Translation, ribosomal structure and biogenesis]
- rhlE (b0797): ATP-dependent RNA helicase RhlE [Nucleotide transport and metabolism]
- rlmF (b0807): 23S rRNA m(6)A1618 methyltransferase [Translation, ribosomal structure and biogenesis]
- rimO (b0835): ribosomal protein S12 methylthiotransferase RimO [Translation, ribosomal structure and biogenesis]
- rlmC (b0859): 23S rRNA m(5)U747 methyltransferase [Translation, ribosomal structure and biogenesis]
- lysO (b0874): L-lysine exporter [Function unknown]
- infA (b0884): translation initiation factor IF-1 [Translation, ribosomal structure and biogenesis]
- cmk (b0910): cytidylate kinase [Nucleotide transport and metabolism]
- pyrD (b0945): dihydroorotate dehydrogenase, type 2 [Nucleotide transport and metabolism]
- murJ (b1069): putative lipid II flippase MurJ [Function unknown]
- rluC (b1086): 23S rRNA pseudouridine(955/2504/2580) synthase [Translation, ribosomal structure and biogenesis]
- potB (b1125): spermidine preferential ABC transporter membrane subunit PotB [Inorganic ion transport and metabolism]
- potA (b1126): spermidine preferential ABC transporter ATP binding subunit [Inorganic ion transport and metabolism]
- hflD (b1132): lysogenization regulator [Function unknown]
- mnmA (b1133): tRNA-specific 2-thiouridylase [Translation, ribosomal structure and biogenesis]
- rluB (b1269): 23S rRNA pseudouridine(2605) synthase [Translation, ribosomal structure and biogenesis]
- pyrF (b1281): orotidine-5'-phosphate decarboxylase [Nucleotide transport and metabolism]
- yciH (b1282): putative translation factor [Translation, ribosomal structure and biogenesis]
- dbpA (b1343): ATP-dependent RNA helicase DbpA [Nucleotide transport and metabolism]
- ydgK (b1626): conserved inner membrane protein YdgK [Function unknown]
- rsxA (b1627): SoxR [2Fe-2S] reducing system protein RsxA [Energy production and conversion]
- rsxB (b1628): SoxR [2Fe-2S] reducing system protein RsxB [Energy production and conversion]
- ydhC (b1660): putative transporter YdhC [Amino acid transport and metabolism]
- ydiY (b1722): acid-inducible putative outer membrane protein YdiY [Cell wall/membrane/envelope biogenesis]
- tsaB (b1807): N(6)-L-threonylcarbamoyladenine synthase, TsaB subunit [Post-translational modification, protein turnover,and chaperones]
- mntP (b1821): Mn(2(+)) exporter [Inorganic ion transport and metabolism]
- plaP (b2014): putrescine:H(+) symporter PlaP [Amino acid transport and metabolism]
- yegD (b2069): HSP70 family protein YegD [Post-translational modification, protein turnover,and chaperones]
- yegQ (b2081): putative peptidase YegQ [Post-translational modification, protein turnover,and chaperones]
- dusC (b2140): tRNA-dihydrouridine(16) synthase [Translation, ribosomal structure and biogenesis]
- mepS (b2175): peptidoglycan DD-endopeptidase/peptidoglycan LD-carboxypeptidase [Cell wall/membrane/envelope biogenesis]
- yojI (b2211): ABC transporter family protein/microcin J25 efflux protein [Inorganic ion transport and metabolism]
- fadL (b2344): long-chain fatty acid outer membrane channel/bacteriophage T2 receptor [Cell wall/membrane/envelope biogenesis]
- upp (b2498): uracil phosphoribosyltransferase [Nucleotide transport and metabolism]
- rlmN (b2517): 23S rRNA m(2)A2503 methyltransferase/tRNA m(2)A37 methyltransferase [Translation, ribosomal structure and biogenesis]
- ndk (b2518): nucleoside diphosphate kinase [Nucleotide transport and metabolism]
- suhB (b2533): inositol-phosphate phosphatase [Carbohydrate transport and metabolism]
- yfhL (b2562): putative 4Fe-4S cluster-containing protein YfhL [Energy production and conversion]
- srmB (b2576): ATP-dependent RNA helicase SrmB [Nucleotide transport and metabolism]
- queD (b2765): 6-carboxy-5,6,7,8-tetrahydropterin synthase [Nucleotide transport and metabolism]
- rpsU (b3065): 30S ribosomal subunit protein S21 [Translation, ribosomal structure and biogenesis]
- rlmG (b3084): 23S rRNA m(2)G1835 methyltransferase [Translation, ribosomal structure and biogenesis]
- secG (b3175): Sec translocon subunit SecG [Intracellular trafficking, secretion, and vesicular transport]
- yhbE (b3184): inner membrane protein YhbE [Amino acid transport and metabolism]
- rpmA (b3185): 50S ribosomal subunit protein L27 [Translation, ribosomal structure and biogenesis]
- rplU (b3186): 50S ribosomal subunit protein L21 [Translation, ribosomal structure and biogenesis]
- dusB (b3260): tRNA-dihydrouridine synthase B [Translation, ribosomal structure and biogenesis]
- fis (b3261): DNA-binding transcriptional dual regulator Fis [Transcription]
- tusA (b3470): sulfur transfer protein TusA [Translation, ribosomal structure and biogenesis]
- yhhQ (b3471): putative queuosine precursor transporter [Intracellular trafficking, secretion, and vesicular transport]
- pyrE (b3642): orotate phosphoribosyltransferase [Nucleotide transport and metabolism]
- rph (b3643): truncated RNase PH [Translation, ribosomal structure and biogenesis]
- rpmH (b3703): 50S ribosomal subunit protein L34 [Translation, ribosomal structure and biogenesis]
- rnpA (b3704): RNase P protein component [Translation, ribosomal structure and biogenesis]
- yidC (b3705): membrane protein insertase YidC [Intracellular trafficking, secretion, and vesicular transport]
- mnmG (b3741): 5-carboxymethylaminomethyluridine-tRNA synthase subunit MnmG [Cell cycle control, cell division, chromosome partitioning]
- epmA (b4155): EF-P-lysine lysyltransferase [Translation, ribosomal structure and biogenesis]
- holD (b4372): DNA polymerase III subunit psi [Replication, recombination and repair]
- rimI (b4373): ribosomal-protein-S18-alanine N-acetyltransferase [Transcription]
- ygiQ (b4469): radical SAM superfamily protein YgiQ [Energy production and conversion]
- yidD (b4557): membrane protein insertion efficiency factor [Function unknown]

iModulon: ppGpp iModulon
Regulator: ppGpp
Function: Stringent response
Category: Uncharacterized
Overlap with the known regulon: precision 91%, recall 8%
